Organism: Homo sapiens
Source: Enrichr library Rare Diseases GeneRIF ARCHS4 Predictions
Set type: genes associated with a disease
Resource: https://www.ncbi.nlm.nih.gov/gene/about-generif

Genes (200):
LAMC1, NEDD9, STC2, CKAP4, CLMP, WFDC1, CALU, TEAD3, PHOX2A, COL4A2, TTC39A, CALD1, TEAD1, STARD9, CACNG4, BACE1, RASSF8, CRIM1, PARVA, EFEMP2, ARHGAP28, TCF21, ITGA1, RYK, PTPRG,
SLC25A24, USP32, FERMT2, NEO1, IGFBP7, DCDC2, CELSR2, PXDN, PPM1D, KIRREL1, MYLK, P4HA2, PLOD2, OBSL1, ACSS3, LOXL2, FZD4, MXRA7, AFAP1, GFRA1, SEMA3C, IRS1, PCDHGB5, IGSF3, PLEKHA6,
CHST3, SLIT3, FKBP9, LAMB2, GPC6, TANC2, TRAM2, BCAR1, NCOA3, HOXD8, BRIP1, COL27A1, MYL9, ARHGEF12, FKBP10, SLC2A10, MYO1B, SERPINH1, LOXL1, ANXA4, PPIC, FSTL1, SLC4A4, SERPINA5, LPP,
CNN1, LAMA4, WNT5B, PCDH18, HDLBP, CCN2, CDH11, AC009336.19, RPS6KB1, NR2F2, PLXNA3, RAI14, CACNA1H, COL5A1, THSD4, COL6A3, MTCL2, GSE1, GREB1, EVC, KANK2, STARD10, NOMO1, MYO5C, TMEM64,
MLPH, GATA4, SLC39A6, NTN4, CEACAM7, HOXD9, RP11-844P9.2, HMCN1, SPARC, ERBB3, NID2, HNF1B, SULF2, RBP1, TBX2, PARD6B, SEC23A, HEATR6, PTPN14, TFF1, CFI, PRRX1, TJP1, SH3BP4, C1orf198,
EMP2, UNC5C, CLCN5, SERPINF1, MATN3, BMPR2, FAM114A1, NID1, CCND1, ADAMTS9, ITGA11, TAGLN, DDR2, SMAD2, LRP6, BCAS3, ADRA2C, RGS5, SYTL2, HAND2, ZNF704, INHA, CHPF, WWC2, CRABP2,
JCAD, ADGRL2, LGR5, AMOTL1, TMEM26, ZMYND8, STARD13, APPBP2, SLC35F5, PPFIBP1, PTK7, TRMT9B, DLC1, FLRT2, LOX, FILIP1L, ABI3BP, TRIM37, RERG, CSDE1, RBMS3, FBN1, GNG12, CLTC, VASN,
ESR1, COL5A2, ACTG2, TWIST1, GTF2IRD1, P3H2, PKHD1, FN1, FAT4, PEG3, CYP26B1, DOCK1, NR5A2, SPTSSB, PTPRK, WTIP, SPG7, PLEKHH2, ARHGEF17, TBC1D9, SETD7, YAP1, SNTB2, LAMB1, SMARCA1

Gene set: Renal agenesis bilateral
